cytosolic lipolysis
Rattus norvegicus, Gene Ontology annotations

The chemical reactions and pathways resulting in the breakdown of lipid droplets and hydrolysis of stored triglycerides occurring through the orchestrated activation of cytosolic lipases.

Identifier: GO:0061725
Parent terms: is a lipid catabolic process
Aspect: biological process
Evidence codes: ISO sequence orthology

Genes annotated directly (2):
- Bscl2 (BSCL2 lipid droplet biogenesis associated, seipin): acts upstream of or within, ISO
- Ces1d (carboxylesterase 1D): acts upstream of or within, ISO
